# enterobactin

Organism: Homo sapiens
Source: DSigDB
Evidence: text mining of abstracts

Genes named with it (1):
- LCN2 (lipocalin 2): PMID 21947917, 21576334, 21576334, 22153502, 20633248, 23102565
